# G protein-coupled opioid receptor activity (GO:0004985)

Organism: Mus musculus
Source: miEAA, GO Annotations indirect mature

microRNAs (5):
- mmu-miR-466i-5p
- mmu-miR-466d-5p
- mmu-miR-466l-5p
- mmu-miR-466k
- mmu-miR-339-3p
